Organism: Mus musculus
Source: Alliance of Genome Resources disease annotations
Evidence codes: IEA electronic annotation; TAS traceable author statement

Associated genes (1):
- Nmnat1 (nicotinamide nucleotide adenylyltransferase 1): implicated, TAS PMID:29674119; TAS (Nmnat1<imh>) PMID:27207593 | implicated via orthology, IEA based on NMNAT1 (Hsa)

Shown not to apply (1):
- Nmnat1 : not implicated, TAS (Nmnat1<tm1Ruch>) PMID:29674119

Disease: Leber congenital amaurosis 9
A Leber congenital amaurosis that has material basis in mutation in the NMNAT1 gene on chromosome 1p36.
Identifier: DOID:0110005
Synonyms: amaurosis congenita of Leber, type 9; LCA9; Leber congenital amaurosis, type 9
Parent terms: is a autosomal recessive disease; is a Leber congenital amaurosis
